Organism: Homo sapiens
Source: MSigDB 2026.2.Hs, GO biological process

Members (92):
- ACVR1 (activin A receptor type 1)
- ADAMTS19 (ADAM metallopeptidase with thrombospondin type 1 motif 19)
- ADGRG6 (adhesion G protein-coupled receptor G6)
- ADPRHL1 (ADP-ribosylhydrolase like 1)
- APLNR (apelin receptor)
- BMP10 (bone morphogenetic protein 10)
- BMP2 (bone morphogenetic protein 2)
- BMP4 (bone morphogenetic protein 4)
- BMP5 (bone morphogenetic protein 5)
- BMP7 (bone morphogenetic protein 7)
- BMPR1A (bone morphogenetic protein receptor type 1A)
- BMPR2 (bone morphogenetic protein receptor type 2)
- CITED2 (Cbp/p300 interacting transactivator with ED-rich tail 2)
- CPE (carboxypeptidase E)
- DLL4 (delta like canonical Notch ligand 4)
- DSP (desmoplakin)
- EDNRA (endothelin receptor type A)
- ENG (endoglin)
- FGF8 (fibroblast growth factor 8)
- FGFR2 (fibroblast growth factor receptor 2)
- FHL2 (four and a half LIM domains 2)
- FKBP1A (FKBP prolyl isomerase 1A)
- FOXF1 (forkhead box F1)
- FOXH1 (forkhead box H1)
- GATA3 (GATA binding protein 3)
- GATA4 (GATA binding protein 4)
- GATA6 (GATA binding protein 6)
- GSK3A (glycogen synthase kinase 3 alpha)
- HAND1 (heart and neural crest derivatives expressed 1)
- HAND2 (heart and neural crest derivatives expressed 2)
- HES1 (hes family bHLH transcription factor 1)
- HEY1 (hes related family bHLH transcription factor with YRPW motif 1)
- HEY2 (hes related family bHLH transcription factor with YRPW motif 2)
- HEYL (hes related family bHLH transcription factor with YRPW motif like)
- ID2 (inhibitor of DNA binding 2)
- ISL1 (ISL LIM homeobox 1)
- JAG1 (jagged canonical Notch ligand 1)
- LRP2 (LDL receptor related protein 2)
- MED1 (mediator complex subunit 1)
- MEF2C (myocyte enhancer factor 2C)
- MESP1 (mesoderm posterior bHLH transcription factor 1)
- MIR1-1 (microRNA 1-1)
- MYBPC3 (myosin binding protein C3)
- MYH6 (myosin heavy chain 6)
- MYH7 (myosin heavy chain 7)
- MYL2 (myosin light chain 2)
- MYL3 (myosin light chain 3)
- NKX2-5 (NK2 homeobox 5)
- NOG (noggin)
- NOS3 (nitric oxide synthase 3)
- NOTCH1 (notch receptor 1)
- NOTCH2 (notch receptor 2)
- NPY2R (neuropeptide Y receptor Y2)
- NPY5R (neuropeptide Y receptor Y5)
- NRG1 (neuregulin 1)
- NRP1 (neuropilin 1)
- NRP2 (neuropilin 2)
- PARVA (parvin alpha)
- PKP2 (plakophilin 2)
- POU4F1 (POU class 4 homeobox 1)
- PROX1 (prospero homeobox 1)
- RBP4 (retinol binding protein 4)
- RBPJ (recombination signal binding protein for immunoglobulin kappa J region)
- ROBO1 (roundabout guidance receptor 1)
- ROBO2 (roundabout guidance receptor 2)
- RYR2 (ryanodine receptor 2)
- SEMA3C (semaphorin 3C)
- SFRP2 (secreted frizzled related protein 2)
- SHOX2 (SHOX homeobox 2)
- SLIT2 (slit guidance ligand 2)
- SLIT3 (slit guidance ligand 3)
- SMAD4 (SMAD family member 4)
- SMAD6 (SMAD family member 6)
- SMAD7 (SMAD family member 7)
- SOX11 (SRY-box transcription factor 11)
- SOX4 (SRY-box transcription factor 4)
- TBX1 (T-box transcription factor 1)
- TBX2 (T-box transcription factor 2)
- TBX20 (T-box transcription factor 20)
- TBX5 (T-box transcription factor 5)
- TEK (TEK receptor tyrosine kinase)
- TGFB1 (transforming growth factor beta 1)
- TGFB2 (transforming growth factor beta 2)
- TGFBR1 (transforming growth factor beta receptor 1)
- TGFBR2 (transforming growth factor beta receptor 2)
- TGFBR3 (transforming growth factor beta receptor 3)
- TNNC1 (troponin C1, slow skeletal and cardiac type)
- TNNI3 (troponin I3, cardiac type)
- TNNT2 (troponin T2, cardiac type)
- TPM1 (tropomyosin 1)
- ZFPM1 (zinc finger protein, FOG family member 1)
- ZFPM2 (zinc finger protein, FOG family member 2)

Gene list: GOBP_CARDIAC_CHAMBER_MORPHOGENESIS
cardiac chamber morphogenesis
Exact source: GO:0003206
